# guanine catabolic process

Organism: Gallus gallus
Source: Gene Ontology annotations
Aspect: biological process
Evidence codes: IEA electronic annotation

The chemical reactions and pathways resulting in the breakdown of guanine, 2-amino-6-hydroxypurine, a purine that is one of the five main bases found in nucleic acids and a component of a number of phosphorylated guanosine derivatives whose metabolic or regulatory functions are important.

Genes annotated directly (1):
- GDA (guanine deaminase): involved in, IEA

Identifier: GO:0006147
Synonyms: guanine breakdown; guanine catabolism; guanine degradation
Parent terms: is a purine nucleobase catabolic process; is a guanine metabolic process
